membrane-bounded vesicle
Homo sapiens, Harmonizome dataset GO Cellular Component Annotations 2015

Any small, fluid-filled, spherical organelle enclosed by a lipid bilayer. (Gene Ontology, GO_0031988)

Link: http://amigo.geneontology.org/amigo/term/GO:0031988
Set type: cellular component

Genes (3068):
GPRC5B, ENTPD5, SLC6A17, SERINC2, PGAP6, GRHPR, NUMA1, SERPIND1, TBC1D7, EIF3I, PCBP1, PFKL, ATP5PO, ISOC1, SLC39A5, ARL8A, PRDX2, SEPTIN11, RPS14, SERPINI1, CD5L, TUFM, UBASH3A, ESAM, S100A11,
LXN, EHD2, FNDC3A, UBA1, UCHL1, SLC18A2, AKR7A3, SLC7A8, HPD, TNFRSF8, NKX6-1, KRT28, GPA33, F2, F9, AQP1, ARHGDIA, CYB5A, ADGRE5, PLA2G1B, ACTN3, CD37, KLK2, RAP1GDS1, CD19,
CYB5R1, SNED1, KRT3, ECH1, RAB13, SYT17, DARS1, WIPF1, SFN, TSPAN6, RPS13, RHCG, CAPN2, RFTN1, ANP32B, DDX3X, H2BC13, FKBP2, PLSCR4, PDZK1IP1, KRT71, NTF4, EIF3B, VDAC3, SMIM24,
MEGF8, DENND1C, SERPINE2, HEXB, EHD1, STON2, MAPK14, PSAT1, EPS8L2, SLC26A11, MYH11, PFKM, ARL8B, CLEC3B, B2M, CHMP5, RNASE4, C11orf52, VPS13C, CROCC, NUCLEOLIN, GALC, TRMT10A, MYH3, RAP2B,
TOM1L2, MUC1, ATP6V1B2, PLEKHA1, INKA1, CLVS2, SLA2, BMP6, STX12, SYNE2, PPA1, TMEM52B, FUT8, RAB38, SERPINF1, CD2AP, ANXA1, PTPRO, UQCR10, CTSD, PTRHD1, ACTR2, MSRA, TMEM132A, SEPTIN6,
NCS1, GPT, ITIH4, CD93, SIRPA, SPARC, ITFG1, RPL15, TGOLN2, COL5A3, LRP1, MYLK, PCSK1, PRKAR2A, BMF, GLO1, VAMP8, C19orf18, NIT1, AMN, DIP2B, S100A16, ARSB, DDR1, CEACAM5,
ACSM1, SPEN, LOXL4, SEC14L2, ABCA3, XPNPEP2, ZPBP2, PVR, CFL2, DDAH2, CYSTM1, GNAQ, VCL, ARL6IP5, GLIPR1L1, IQUB, GEMIN4, AZU1, SARS1, NPR3, PLAA, SLAMF6, PTGES3, ARPC1B, SFTPD,
RAB15, FUZ, CLTA, ARF5, HNMT, CDH11, NHLRC3, PCMT1, ENPP3, VIL1, SLC12A9, CLIC1, SLC44A2, NCOA3, FUCA1, RNF149, FH, ADAM9, RFFL, EEF1E1, DPT, DEFB1, NGF, RHOB, TMBIM1,
AGT, CPNE2, CDH1, SOD3, EXOSC9, KIF3A, GNB1, NRSN2, ACTR1B, ADAM10, VTN, DYNC2I1, CRK, RPS28, SERPINA3, RAB10, GNG10, KRT24, LOC81691, LIN7C, NCAM1, GNS, PCBD1, EPHB1, CMBL,
DENND1A, PLBD2, BCAS1, MAGEF1, CHGB, HTRA1, NAPB, NUDCD2, PLD1, MBLAC2, NUDT9, FIGNL1, ANGPTL2, PFN2, CFB, DSG2, ATG14, ACP5, CLIC6, DPP3, GK2, ITGA1, F11, GNPTG, AKR1C3,
DMKN, RHOC, DLG4, VWF, ENDOD1, CCT8, COL5A1, RAB35, DSC2, CD55, FABP3, FASN, CRYM, KIFC3, RPE, ATP1B1, S100A4, PRKCH, FAS, CUX2, AHCY, VWA1, BASP1, B4GALT5, SERHL2,
GBP6, FXYD3, ATP6V0A1, NUMB, PPIB, ERLIN2, HYOU1, SERPINB1, CST4, TAX1BP1, MYL6B, YWHAG, PRDX3, LAP3, PTPRG, SNX33, B3GNT2, SUCLG1, POFUT4, CRISP3, ITM2B, ADGRV1, ATP5PB, ACOT2, ALDOA,
IFT74, ALK, PYGL, CHID1, COL14A1, CFI, THRAP3, KRT9, CHMP1A, ARC, TGM2, STUB1, MELTF, LRRN4, FTCD, TIAL1, CA2, PMM2, WWP2, PHB2, PGM2, DNASE2, LILRB4, BHMT2, NBR1,
GPR155, SCARB2, SYTL1, SYT1, MGAT1, RPL24, AP1G1, EHD3, TMED9, HAGH, CAMP, CHIC1, GLA, ACAT1, LPL, NDUFB4, ADAM8, IL1RN, AP3S1, RPLP2, PUDP, CTSF, ANG, VPS11, ST3GAL4,
G6PD, RNASE7, OR11L1, CD7, NQO2, RAB29, CTDSPL, ACADSB, PPA2, EPHB4, SV2A, H2BC5, UBE2D3, RAB5A, LDHC, ARHGDIB, CCT3, ARSA, PTBP1, SEPTIN2, ACVR1B, PI4KA, SLC46A3, COL1A1, PFKP,
GRIP1, SDF4, MB, ITIH3, PEBP1, RPS25, NUDT1, TXNDC5, COPA, KIF5B, CTNNA1, UCHL3, SV2C, ARPC2, TSSK1B, GP2, PDCD5, PSMB5, CAND1, ARSL, KCNA1, SRGAP2, RAB2A, NUDT3, RAB1A,
ARL14, PSMB3, ECHDC1, CXCR4, LTBP3, SERPINA5, SAA1, CDH16, SEMA3C, GSN, LIPA, ALB, RPSA, SRSF2, IL18, SCPEP1, ENO1, ARHGAP30, SAMM50, IGFBP6, CLCF1, PGK1, BKGD, SHMT1, UBE2N,
CSE1L, CD53, PRKCA, FBLN2, PLEKHG5, NME1, GFRA4, SNCG, RPL31, MTMR11, SELENBP1, NT5C, HDAC11, PLD4, PDIA6, PRTN3, ZP2, GNB2, DECR1, ANXA2, CNDP2, HGD, PIK3C2A, FKBP5, LOXL1,
CASP14, PLCB1, TXN, FRMPD1, SI, RAB1B, YWHAE, EIF3E, POMT1, H2BC9, PLEKHA7, SERPINF2, CDC42SE2, MYL12A, APOC3, PIK3C2B, DDR2, GSTA2, SCRIB, GALK1, CYFIP1, VTI1A, TMPRSS2, COMMD1, STX11,
ACY3, CES3, IFT20, GDF2, TOR3A, DSTN, PCDHGB5, AZGP1, A1BG, MME, ABCB1, F12, LGMN, JMJD8, HIP1, ANXA11, FNBP1L, MAPKAP1, KRT84, PLOD1, APBA1, TXNDC17, VPS37C, MUC7, KRT38,
CFL1, MAL2, MGST3, GSTT1, C1QC, SCNN1G, PKD1L3, SUCNR1, PAH, CD40, LCP1, CLCA4, SDSL, APPL2, PLA2G2A, TMEM33, SERPINB13, NEU1, FXR2, SIT1, AGMAT, H2AC21, CDC37, AIF1L, VCP,
BPIFB1, SLC22A11, A2M, TWF2, GJA1, EYS, PSMD14, LILRA5, S100A13, PIK3IP1, GAL3ST4, MMP24, SIAE, RREB1, YIPF3, TMEM168, PHETA1, PPIA, IL33, ARMC3, NT5E, DDC, C7, GNAZ, DAB2,
GPR143, EPS8, CTSH, SCNN1A, GPX1, KRT86, COL15A1, DPP4, ATP1B3, PSMA1, LCN1, TSLIG1, GALNT2, DEFA3, VAMP1, CSRP1, PPP2CB, NEDD4, GNAI1, PLEC, FAM151A, RHOQ, CLDN11, MFF, TBCA,
PRKCZ, KPRP, TFF2, CCN5, ALDOB, TRIP10, CNTN1, ETFA, ALDH1L1, XPNPEP3, RNASET2, TYRP1, ANKRD27, NDUFB3, GLOD4, CREG1, RGS19, PLXDC2, LRP2, RPL34, NRSN1, DUSP16, PABPC1L, CUL3, IFITM3,
KRT32, DDX5, MPI, EPX, BDH2, NHERF1, DVL1, SMPD1, COL18A1, TTN, DLK2, RENBP, DEFA5, LUM, TRIM36, GSR, TIMP2, CKB, SERPINA4, RAB18, RHOG, RAPGEF2, LMAN2L, NQO1, GATD1,
FGFR3, SCN10A, TMED2, ASPA, NDRG1, PILRA, KDELR2, SCGB3A1, HSPA5, TPM4, TUBB4B, PSMD1, PCNA, CATSPER4, NUCB2, VPS13A, UPK3A, AKR1E2, DDTL, AKR1D1, CD9, BMP3, LASP1, MASP2, ALDH2,
FMNL1, NTS, SYK, NPNT, ITGB1, GSTO1, PSMD13, YIPF2, UBA52, MMP9, GGCT, TRAP1, LAMTOR1, ANXA9, HEATR5B, PRPH, KLHL12, ATP6V1E2, PTTG1IP, KPNA4, NEGR1, CD22, GNG7, FNDC11, ACYP1,
PPP2CA, FABP4, PTPN13, VAMP7, BAX, HSPA2, FOLH1, FAM3B, CPM, PRKAG1, SLPI, RTN4RL2, MNMIP1, REG1A, KRT27, GOT2, FETUB, SLC16A1, APLP2, APOD, SPRR3, ARL3, ATP5MF, LMBRD1, SGSH,
KLK13, PROCR, ITGB7, PTGR1, RPL14, CEMIP2, PKN1, TOMM40, CHMP2A, GGA2, OSTF1, VPS28, CAB39L, SZT2, EPCAM, GPLD1, PGAM1, LRRC26, SND1, PCDH12, EEF1A1, PKD1, COPS6, MAN2B1, CAP1,
GSTO2, NAGLU, RRM1, SEPTIN5, HSPG2, DAAM2, SYPL2, PPL, MAPK3, COMMD9, LAMP2, ALDH1L2, PRKCD, APP, GRIN2B, PI3, CPD, SPRR1B, MVP, P3H1, SNX29, PKD2, NAA50, SERPINA10, WDR1,
ZMPSTE24, VIM, ZFYVE21, PSMA5, CAMK4, PACS1, BCR, MYO5C, PLG, EVPL, RAB4B, MGAT4A, SVIP, CHL1, RPS27A, RAB39A, CISD1, TNK2, MOGS, DSP, KLK14, BTG2, CFHR1, SLC22A5, CTSV,
SLC26A9, NAPSA, NRAS, SPACA4, AK1, ATP5MK, HPX, RRM2B, TGFBI, DOCK10, MUC16, ACAA2, WNT5B, CA6, ALDH7A1, HNRNPDL, RAB9B, UBE2K, LSR, DMTN, GOLIM4, CKAP4, MOB1B, STX3, NTF3,
SMPDL3B, UXS1, MAP2K1, F3, TUBB4A, PEPD, SLC25A5, CR1, ARF1, ATP5F1A, DPYS, SLC5A1, ECM1, FOLH1B, PTPRA, VPS4A, SLK, PLEKHF2, KRT26, CBR1, DDT, SLC26A4, GLYAT, ACMSD, RAB5C,
TMEM106B, AMBP, SFT2D2, PSMB4, ALDH3A2, SLC40A1, ACTBL2, KRT76, CHMP4A, CD81, IRF6, PSMD2, VWA2, LSP1, PDPK1, FBN1, GFUS, CPNE6, CALR, XYLB, MT-ATP6, TMC8, ATP6V0A2, MITD1, SGIP1,
GLRX, HDDC2, CD101, LAMA4, KCTD12, SLC36A2, CHMP1B, KALRN, THY1, PRDX1, DNAJC7, SLC5A10, TREML1, FBP2, RINL, TPP1, ALDH1A1, CA1, CTLA4, PTPA, LPO, UGT2B7, RPS2, H2AC1, PCDHGC5,
TSG101, RFC1, GET3, ATP6V1G2, COL6A3, STXBP5, GP5, KRT73, CTNND1, RIN3, SLC44A4, ITGAM, NDUFB10, KHK, SEMA5A, PSMA6, CFTR, RACK1, YES1, PALM, TPI1, B3GNT1, FAM162A, VDAC1, TH,
CAD, SERPINB5, TMPRSS11B, HNRNPM, TOLLIP, SAFB2, AKAP3, LRRC15, ALAD, TCN2, DCTN2, TPST2, USP6NL, SSBP1, SLC25A3, PCK1, SRSF1, KRT17, HYAL2, STXBP1, PPP1CA, GAS6, GNAI3, MID2, ALYREF,
HYAL1, GATM, STK24, BHMT, MALL, EIF5A, GALNT16, CTSA, NAPEPLD, MIOX, KRT75, SPHK1, NIBAN1, CPB2, CNKSR2, RHOA, PSMD3, C1S, COX5A, RAB7A, ABHD8, ITSN2, PCOLCE, VPS25, ARHGEF18,
UBXN6, ITGB5, CPNE5, TMEM63A, PAM, FAT2, VDAC2, HNRNPA1, AHSA1, GRID1, ZNF486, TACSTD2, WASF2, PLPBP, CPQ, RILPL2, EEF2, DYNLL1, CAPN1, POTEI, FAM171A1, AP1AR, RETN, NPAP1, ACE2,
COPS5, SEC11A, DSG1, ACTN2, COL8A1, RBSN, TPM3, CRABP2, ATP5MG, PTGS1, CCT7, UFSP1, CAPNS1, ECI1, SIPA1, ALPL, SNAP23, GP1BA, SPAG8, TFF3, UBE2G1, SYNGR3, ECHS1, FLNA, PLP2,
MUC4, HBB, FCHO1, CIB1, BAIAP2, PLD3, PSMA2, ITGAV, HBM, BTN2A1, NDRG3, ATM, LAMTOR3, TNFSF10, PDCD2, TNFAIP3, CD79B, ALDH6A1, CRYAB, ELAPOR1, NDRG2, GMDS, TEPSIN, GC, HNRNPL,
AGRP, CANX, PSMA8, MAPKAPK2, HAX1, SERPINB3, HPCAL1, GPX2, CCT2, ITGB2, MYO7A, FCER2, SUB1, TFRC, RAP1B, TCTN3, VNN1, SCLT1, SYAP1, CAV2, GART, YIPF1, C6orf120, BPTF, MARS1,
AMY2B, NUDT5, EPN3, EPHA10, WNT5A, THBS4, SNX2, TNIK, IGFBP7, H2AC6, GRN, IBSP, CNFN, PBLD, HLA-DRB1, OXT, ERMN, RNASE6, SLC4A4, COX4I1, PM20D2, PSMC5, PDCD10, ATP6AP2, ALOX12,
MYO5A, SLC2A4, IGF2R, CALU, CYSRT1, GAA, SLIT2, PRSS8, SNCA, SLC26A2, CTSZ, CIMAP3, CLK3, RPL26, TREH, CLIC4, ARHGAP23, FCN2, SNX9, CCL28, TAGLN2, IAH1, BMP1, VAV3, LSM6,
CYB5R3, PALS1, GAMT, ART3, GOPC, TTR, CDH6, SYBU, DNAJC11, CTSC, MDH1, DNAJC13, BECN1, BCL2L2, MTMR2, NAPG, DLST, ZDHHC1, MYO1G, CYS1, SLC39A2, GABRB2, MYH10, PON3, SYPL1,
ANXA5, TAOK2, VPS37D, HSPD1, KLK11, EIF3K, MLPH, APEH, PFDN2, CSNK2B, ISLR, DNM3, DST, NCKAP1, SPTBN5, OCLN, PEX11B, TRIM23, VPS13D, BIN1, CD46, ATP1A1, PPCS, FBXO2, HDHD2,
ABCB6, PDCD6IP, SERPINC1, GALNS, ABI1, SLC20A2, B4GALT3, MPHOSPH8, H2BC21, TRPV6, NDUFB1, RAB2B, MYO6, TUBB2A, AHCTF1, JCHAIN, SCIN, SLC2A3, CAB39, CAPS, ANO1, PTPRC, RPS5, DNM1, SPATA31H1,
GSTP1, XPC, GMPPB, P4HB, TAF6L, TEKTL1, MYO1B, CCDC30, SCNN1B, KIF3B, C2, ACTR3B, MIF, PCBP2, CRTAC1, RUVBL2, PSME1, KCNK9, COPS8, ALDH3B1, PLCD1, CRCP, SLC23A1, SIRPB1, BPIFB2,
PON1, PDXP, NUCB1, TSPAN1, CTDSP1, DRD3, OLA1, BLOC1S5, GNA13, NRF1, PDHB, ITCH, GMPPA, LIN7A, PEF1, GRIA2, ACADM, SAA2, SORD, ARFGEF2, BEX5, PTPN6, RAB19, PGLYRP2, KLC1,
DPYSL3, KLKB1, SLC35F6, ACSL4, RHOT2, SPG11, FSTL1, HIRA, CLTCL1, GPX3, H2BC14, OSBPL1A, CILP2, GSTA3, ATP6V1C2, ALDH9A1, PPFIA2, PACSIN3, CRKL, PRF1, SBSN, CFD, FAM234A, ATRN, UGT1A6,
RPS11, ATP6V1F, LPAR2, NPTX1, UPK1A, SH3GL3, CFAP70, VAMP3, GPC3, PLA1A, FAM209A, RGL4, AARS1, GFRA1, RPS3A, ATP2B2, CACYBP, CADM1, SPACA7, DYSF, CBLC, NCSTN, TUBA4A, ANGPTL1, CHCHD3,
SFRP1, POTEE, RPS4X, HINT1, AQP2, PMP2, RPLP0, PHGDH, SEC22B, ARRB2, ALDH16A1, GPD1L, TIAM2, CAPZA2, ACR, MACROH2A1, GCK, RPL4, RPS29, CLVS1, KRT10, FGG, SERPING1, GNAT3, DRC9,
CST5, MYO1C, QPCT, EFEMP2, NKD2, PLXNB2, TXNRD1, UGT1A9, VPS35, VASN, ARF6, C5, CAPG, GALNT7, OTUB1, RPL5, SPARCL1, SPINT1, RYR1, SLC2A8, SNTB2, TUBB3, ABCB11, PTER, DYNC2H1,
ZPBP, MINK1, KRT12, B4GALT1, PRG2, AHNAK, BEND7, COX7A2, CLDN2, IMPA1, PSME2, RAC2, SLC15A2, RIPOR1, COPB1, DHX36, SERPINB12, BRSK1, PNPO, ATP6V1D, FFAR4, GOLGA7, SCFD1, BAIAP2L1, WFDC2,
INHBC, PRSS16, EEF1AKMT1, CDC42BPB, ACY1, CD177, DUSP26, CD209, GSTA1, CAT, C9, TARS1, PGLYRP1, GUSB, LMAN1, WIZ, PSMC6, SLC5A5, CLINT1, PGAM4, QDPR, MPO, PLA2G4A, CD300E, MYO1E,
MYOC, STXBP2, GLRX3, TMEM256, PSMD6, H2AC25, FBP1, SPESP1, GLTP, RALB, PARD6B, AKR1B10, IARS1, FCGR3A, CARTPT, SCP2, APOM, IQGAP1, TXNDC16, PI15, RGMA, PLLP, PYGB, TTC38, TRIM9,
PGC, PLPP1, FXYD2, AP3B2, SORT1, DNPH1, PPIL1, FAM168B, AHSG, UQCRC2, RNASE1, LYZ, CST3, CHST14, ACTA2, ST3GAL6, RPS18, APOA1, POLG, HILPDA, PDLIM2, CDC42, HSPA6, TLR9, PHIP,
NAT8, CNTLN, TOMM70, RAB43, ACP3, AXIN2, ALDH1A3, CNN2, CACNA2D1, YWHAB, NAGK, AKR7A2, FGL1, LGALS3, PSMD11, CALML3, PGA4, BPGM, DHRS4, PCSK9, YIPF5, SNCAIP, NAP1L1, COL1A2, AASDHPPT,
HINT3, STXBP3, AGFG1, MTPN, HIKESHI, NAPRT, TMEM187, SDCBP, ENOPH1, SAA4, KIAA0319L, ITM2C, ST6GAL1, FREM2, CYP4A11, METRNL, SLC22A6, UPK1B, RBP5, PGAM2, S100A9, HEBP1, H2AJ, ANO6, SCARB1,
TMED4, HNRNPK, THBS1, SV2B, PCSK2, H1-8, C1QA, CLSTN1, GGT1, H1-5, LGALS1, BLOC1S3, SLC37A2, PARP4, AEBP1, DDX23, PAFAH1B1, ATAD2, H2AC14, DNAJC3, BLVRB, CCT4, MAN1A1, RAB6B, GHITM,
RAB9A, RALA, RFNG, SLC24A5, SNX17, GOLGA4, EMILIN1, ASS1, GCNT3, NIPBL, PRKCB, TNXB, GIPC2, PROM1, DOCK2, DNAJB3P, FABP9, FUT6, HBS1L, MACROH2A2, AMBRA1, FUCA2, ATP6AP1, TMC6, B3GNT8,
RAB12, MYO5B, ST14, CLIC3, CTSB, PROM2, GAREM2, FUT2, CPZ, STX19, SHISA5, NAMPT, RAB3D, DPEP1, PIK3C3, RAPGEF6, SYT7, HSPA4, FAH, PGM1, RAPGEF3, CEACAM8, TRAF7, SPTBN1, SERPINB6,
ITGA4, GUCA2B, SELENOP, CD58, FAM20A, TGFBR3, SEPTIN7, DUSP3, GNG4, HAO2, C1QB, DPP6, HSP90AB1, LYVE1, HIP1R, SYTL4, SCRN2, SNRPB, FGFR2, IGFALS, FLOT1, ACRV1, SMPDL3A, TGM3, CAPZA3,
CRB2, EIF2S1, CST6, MFAP4, VTI1B, SLURP1, TINAGL1, PRDX6, NAIP, SQSTM1, AUP1, RARRES1, MMP7, DNAJB1, NPHS2, HEXA, MTM1, INPP5A, RPS15A, MAN2B2, MPST, MARCKSL1, RAB3C, ITGB1BP1, MLANA,
CILP, PACSIN2, ZNF114, C6, SHROOM2, MDP1, UBC, ACTC1, PKHD1, PTPRF, NAGA, KRT25, VAMP2, RTN4RL1, OPCML, PKLR, SLC22A12, ABCC11, CTTNBP2, SPTBN4, WWP1, LCAT, DCXR, CSK, STK26,
PLAT, NAAA, PDXK, PATJ, LYPLA1, ANXA8L1, SNAPIN, ABHD14A, CPNE9, ARF3, STK10, PRNP, CSPG4, RHOBTB3, EIF2S3, RPL30, ZNF445, SERPINB4, APCS, UNC93B1, TLR7, BMP5, SPINK5, EIF4A1, LACRT,
KRT35, TOM1L1, CPNE3, LCN2, KRT78, CD207, PADI1, RARS1, STX6, ZP3, SEC14L3, RIMS2, IQCB1, ARL1, MUC13, NCF2, ECRG4, APOH, SRPRA, UBE2L3, UFC1, GPNMB, MVK, ACTR3, COL6A2,
RBBP9, ABCA2, NARS1, ADCY1, GNA14, MBD5, GUCA2A, ARHGEF12, LAMP1, SLC25A1, TYK2, NID2, ACTG2, ARPC1A, OPRL1, HTR2A, VPS33B, MUC21, RND3, ESD, GAPDH, RRAS, MAOB, PSMB9, COTL1,
TST, MAP6D1, NPHS1, FZD4, UPB1, CR2, TBC1D4, H2AZ2, VMO1, PRSS1, S100A6, SLC12A3, EML5, CD82, BSG, TMEM192, PACSIN1, NCF1, CTNNB1, HPRT1, CBY2, FURIN, IFT172, PRELP, RAB3A,
UPK3B, STXBP4, FTL, TTYH3, AKR1C4, SSPN, ERV3-1, PPP2R1A, GNB4, RPL22, DNAJA2, SYTL5, GPRC5C, CZIB, AAK1, RPL26L1, DNAJC14, PCSK5, SLC3A2, HSPA13, SMURF1, DDX19B, VPS36, ANXA6, DDAH1,
HID1, AP2M1, RRAS2, LAMB2, PIGT, FCHO2, AP2A2, OPTN, LYPLAL1, NID1, DLG1, LTF, CAPN11, SLC30A5, MAT2B, SH3GL2, SLC1A5, KLK1, ANGPT1, CD27, SERBP1, PGD, TECTA, TKFC, GNA11,
VEGFA, IQGAP2, CDHR2, GLUL, EFEMP1, NIT2, RPL27, MFGE8, SLC1A1, ATP6V1A, EXOC3L1, IFT25, CD300LG, KRT6C, PRRC2A, UVRAG, UGDH, PPIAL4A, GGT6, GPC4, ARPC5, ANGPTL6, FGB, SNX3, VPS50,
YWHAH, FKBP4, SRI, SERPINI2, SUSD2, PPP2R1B, PRXL2A, RHOJ, AXL, SPAG9, CHMP2B, PVALB, AQP5, OLFM4, FLG2, SNRPD3, MIEN1, PSMB6, PALS2, RPL7, GPD1, GSTCD, ACTA1, ADH6, PODXL,
SLC9A3, GLB1, ENO2, HAAO, CD274, RESP18, ACOT11, EFNA1, BGLAP, CA4, BTN2A2, ELOB, DNASE1L1, RAB17, ARG1, CORO1B, PSG4, MYO7B, SMO, APH1B, ETFB, APRT, FHIT, NUTF2, ABCC1,
CLPS, SDC4, SYN1, PLA2G15, HGS, AVP, SFTPC, KIFAP3, CD63, GLG1, PAFAH1B3, DDB1, MEST, GIPC1, GCHFR, NEDD4L, MPDU1, DHRS2, RBKS, RYR2, GHRHR, TBC1D21, MCF2, RAB5B, NAPA,
RNH1, KLK3, MGAT5, CD59, LGALS9, COMT, RASAL3, SUCLA2, COBLL1, CXADR, DENND4C, H2BC15, RPS16, RAP2A, FBLN7, ACACA, RTN3, PDGFD, PIP, HLA-E, EPB41L2, TBC1D15, ROBO4, NPC2, GALM,
CATSPER3, PEX1, TPT1, SPACA3, FNBP1, PABPC1, KLK7, TPPP3, PECAM1, TSPO, WAS, EBAG9, TMEM198, SPPL2A, ITGA2B, FGFR1, DYNC1H1, SECTM1, GRIN1, SMS, NANS, AOX1, KRT79, RIDA, BLMH,
PATE4, DBI, THSD4, TCP1, VPS37B, TNPO1, IVL, ITSN1, IDH2, CDHR5, PKM, ARF4, GKN1, S100A8, NDUFA13, HERC3, NIBAN2, PYGM, H1-4, BDNF, MTARC2, SLC30A8, CLRN3, RPH3A, LBP,
BPIFA2, KRT15, SULT1C2, EDIL3, SH3GLB1, SLC5A8, PTPRN2, RAB6A, TEX14, KRT6A, PDCD1LG2, ACSBG1, PRXL2B, CRTC2, BCAP31, CTSL, FKBP1A, TP53I3, HSP90AA1, SYN3, STEAP2, NEB, PCOLCE2, AKR1A1, RPL37A,
MRAS, CCT6A, MGRN1, MAPK1, HAVCR2, S100A7, NECTIN4, IST1, COMMD7, AP1G2, CALHM5, FAT4, NPPC, STAU1, LTBP4, TFG, CLTC, BLOC1S1, KIF27, C16orf89, RNF11, APOB, SYNGR1, PRDX5, LPAR1,
RPS19, ARHGEF2, CPVL, CTSE, EIF3H, GRIN2A, PTH1R, UBE2D2, CDH2, COXFA4, CD248, VSIG4, RAB25, AGRN, SPACA9, POTEF, IGF2, HSPA8, ARSD, CPPED1, ERP29, TOM1, ZNF420, SRGN, DCT,
CFHR3, SCAMP1, ATP5F1C, RAB11FIP4, LGI3, KMO, SPR, SPP2, AP1S1, RPS10, GNG12, IMPDH2, GYG1, MTAP, MTNAP1, OCRL, RAC3, ST13, SOD1, ANXA4, MYOF, KRT5, CD84, FSTL3, PRPS2,
BID, SCG2, FCGR3B, ARRDC1, PLOD3, PSAP, APAF1, SNRPE, TMT1A, LYPLA2, RUSC1, AMY2A, FCRL4, CALML5, TOR1B, KRT13, PTPRJ, SLC6A19, GPI, CLSTN3, TNFSF13, GRM5, ARSF, GSTM3, CSTB,
ITGAL, GNG2, SLIRP, GEN1, MYRIP, HPR, DCTD, A4GALT, SCAMP3, RPL28, CD36, HAP1, TUBB, FN1, PARK7, UBAC1, KRT8, VGF, RAB3B, MXRA8, H2AZ1, FGA, MYL6, USP14, CLDN3,
ARMC9, PIGR, DCD, WNT9A, BTD, EGF, TIRAP, SUMO3, BLVRA, CUTA, GM2A, TMEM109, S100P, MYH13, RPS7, IL1B, C5orf46, CMTM6, CD47, TEX261, LAMC1, STRIP1, MST1, PAPPA2, ACTR1A,
DOC2B, TMED10, PDIA4, YBX1, BST1, UACA, PTPRD, HPGD, ATIC, SNRPD2, HOGA1, TMEM38A, ECPAS, SLC5A12, CTBS, RAB3GAP1, HRNR, PM20D1, RUSC2, KRT77, FBLN5, CETP, DPYSL2, LAMB1, ATP2B1,
KRT14, SLC39A4, AKR1C1, NOX3, DRD2, HPS1, ADSS2, SLC34A1, SLC12A2, PTGDS, SLC1A4, NCALD, RPL11, CLCN3, CNST, PNP, ANKFY1, NME3, CD320, ARHGDIG, SLC47A1, MMRN2, PLS1, CLMP, MVB12B,
KDR, CAPZB, SNX6, KPLCE, IGSF11, ACOT13, BCAM, SLC5A9, SRSF7, SPINK1, VASP, TMC5, TMEM35A, SEMA3B, SAR1A, ITGB4, CYBA, MARK3, PTP4A1, SERPINA7, SNX12, NXPE4, DMBT1, POGLUT1, TAX1BP3,
CUBN, AMPH, DSG3, H3-4, GSTK1, SRP14, ATP6V1C1, ACAT2, RAB14, CEP131, AOC1, FTH1, SLC27A2, SERPINE1, PDZK1, LYPD2, OXSR1, TMEM205, TXNL1, NHERF2, UBE2M, DAD1, ITGA3, CLU, CS,
SPAST, ENO3, CHMP6, GFPT1, GALE, STMN1, SYT11, ADIRF, EZR, RBMX, GCA, PPT1, PSMA4, H2BC18, GSS, GGNBP2, RSU1, PRKACA, SYTL3, SCG5, PPP1CB, UGP2, DAG1, NTPCR, SDCBP2,
GALNT15, NCF4, YIPF6, ASTL, ATP5F1B, MYADM, CRIM1, PHB1, GALNT3, HPN, GAL, IGFBP3, SCYL2, ORM2, CUL4B, SERPINH1, VIPAS39, SCN11A, PFAS, MYLK4, CYFIP2, TPMT, PROZ, SYP, VPS4B,
WASF3, TRPV2, RAB7B, STX4, S100A10, CARD11, TXNDC8, ALS2CL, CTTN, PSMB2, PMEL, KRT18, APOA2, SDK1, CD70, PRADC1, OGN, THSD7A, VCAM1, C1QTNF9B, TSPAN15, CSTA, RPLP1, PIP4K2C, TUBB8,
GANAB, ZNF711, SLAMF1, TIMP1, TAOK1, IGLL5, RPL35A, EEA1, CD86, CDC42BPA, NECTIN2, ENPP6, RPL12, CDK5RAP2, CPN2, FUT3, CHGA, MAP4, FLRT2, SLC26A6, CTNS, GDPD3, ANTXR1, GSTA5, C1QTNF3,
MARCKS, TMEM59, COLEC12, COPS4, SYT13, PCSK1N, PTP4A2, SCN8A, KRT2, NDUFB9, APOC2, SMIM1, FCGBP, ACE, RAB8A, PGRMC1, MGAM, GBE1, RAB21, QSOX1, LRG1, PLXNA1, ELFN1, SERINC5, RAB11A,
CDH13, CMPK1, ERG28, DPP7, PPP1R7, GDF15, ARPC5L, HRG, CAPN7, PGA5, PAXX, GPX4, HLA-DRB5, SHBG, EDF1, RHOF, PI4K2A, ENPP4, SYNGR2, PI16, UEVLD, PSMB8, RELT, MT3, IL18BP,
ITIH1, TRABD2B, GPC1, KIT, AGAP2, SLC44A1, CHMP4C, NR2C2AP, TPRG1L, CD48, PLCG2, ABHD6, TEX264, HPS4, ROBO2, ENTPD6, KIF12, MAN1C1, PTMA, RPN1, ITIH2, PRKAR2B, STX1B, PDGFRB, SERPINA6,
ACTB, CCT5, POTEJ, SLC22A2, CC2D1A, CHIC2, RAN, LANCL1, PDCD6, SH3BGRL3, PHETA2, DNM2, HP, RTN4, KLK12, C8A, LAT2, CD276, SH3BP4, RTN4R, C1QTNF5, UGGT1, FES, CLDN5, MTSS1,
RPL3, OSCAR, PLAU, THBS2, VAMP5, C8G, ICAM2, ANXA13, APOC1, ZSCAN23, PXDN, GNAL, COL12A1, TBC1D2, RAB23, RPS8, CDK1, CDH15, SERPINB8, SSR4, SLC30A7, FABP1, CCNY, DOP1B, TSKS,
IDH1, CHI3L1, CRNN, HSPB1, SYT5, COMP, RAC1, SPG21, SDHB, SEC13, ARPC3, FGL2, ANXA7, HEBP2, CP, RUVBL1, PRDX4, SLC2A1, NPEPPS, AMOT, PDE8A, MTCL2, TMC4, UBE2V2, LYN,
CDKL1, MSN, SCGB1A1, FCGR2A, KIRREL1, P2RX4, CAPZA1, ATP7B, AFM, PRKCI, H2AC12, TM9SF2, HSPH1, DAB2IP, CSF1, BLOC1S6, ITGB6, TRMT112, PDGFC, SLC13A3, RAB27B, RPS3, TM7SF3, CEP250, FIBP,
FABP5, F11R, ZDHHC15, DVL2, FAM3C, SLCO4C1, PCK2, LHB, YKT6, BANF1, GPRASP3, RBP4, POMC, GNPDA1, PRCP, MYH14, ZNF763, HSP90B1, AKR1B1, RPL23A, PITPNB, CLEC14A, CRB3, DSC1, NUDT14,
KRT31, AIMP1, SORL1, GRB2, ATP6V0D1, PRKACB, ICAM1, PSMD12, SERPINA1, ACOT7, URM1, TEX22, CTSG, LAMTOR2, FSHB, LAD1, INSR, SOCS1, ENPEP, C1RL, FBLN1, BPI, SLC22A8, VAT1, UQCC1,
ALDH8A1, HADHB, RP2, SPHKAP, KPNB1, PCDH11X, GRIA1, WASL, RAB4A, GNG5, UTRN, MUC5B, ARL6, PRR27, ACP2, SLC6A14, MON2, APPL1, HSPA12A, CPNE8, UFM1, STOM, RAB24, ADIPOQ, MYL12B,
CHP1, DUT, ATP6V0A4, CCDC88A, OLR1, SYT8, PTGR2, SYTL2, SRC, YWHAQ, GLIPR2, JUP, SLC5A2, FLOT2, SPX, TGM4, TUBGCP6, EFNB1, FLNB, MXRA5, BPHL, PPM1L, SERPINB9, NEDD8, MLC1,
TMEM106A, NSF, PLA2R1, LMAN2, SHMT2, CLIC5, ST3GAL1, PABPC3, PTPRS, TSSK2, TGM1, FGR, ASL, CADM4, CARHSP1, TBXA2R, PSMA3, TAF1B, LAMA3, LGALS3BP, ACRBP, DNHD1, WARS1, HUWE1, ACLY,
H2AX, AXIN1, PAFAH1B2, GNB3, RAB31, CREB5, ENTPD1, MYO1D, CALB1, ECE1, TUBA1B, H2AC7, STARD4, SELENOF, CPE, TBC1D10A, CPA3, SYT9, FASLG, THRB, PROS1, IGSF8, CHMP4B, MYDGF, SVOP,
BROX, DNAJA1, ABAT, MGP, CRHBP, RNASE3, ALCAM, PLSCR1, MESP2, HSPE1, CPNE4, SEMA3G, COL4A2, ATP7A, B3GAT3, SLC4A1, CYBRD1, SKP1, FGF9, LCK, GPRC5A, ZG16B, FERMT3, CFH, MT-CO2,
MOB1A, SAT2, SH3BGRL, MTHFD1, IL10RB, TUBB6, RPL10A, PCLO, VANGL2, TKT, S100A14, SNX18, TYR, CPNE7, GK, CYRIB, TWSG1, CD44, KRT16, TSPAN8, AGA, STK11, DNAJB4, HCRT, PPP3CC,
GOT1, CDK16, SNAP91, SRP9, UBB, SLC22A13, XPNPEP1, LRRK2, GREB1, CD14, SSC4D, ITLN1, ADAM15, NCCRP1, ALOX15B, RAB11FIP5, GOLGA2, SLC9A1, CLASP1, C1GALT1C1, HMCN1, PLOD2, EPDR1, ACP1, H2AC20,
ATP8A1, MDH2, RNPEP, RNASE2, SMR3B, GINM1, KLK5, LAMA5, GDA, LAMA2, WIPI1, SEMG1, SNUPN, RAB22A, PADI2, EIF6, ADGRG2, SPTAN1, ACTG1, CYP2J2, BBOX1, RPS9, PAICS, MYO15A, SCEL,
PDIA3, OVGP1, MINPP1, ATP6V1B1, LIFR, LDHAL6A, QPRT, NPC1, ARHGAP1, IDUA, ATP6V0C, HS6ST2, TIMP3, PPT2, REEP2, DUSP23, SLC25A25, ASAH1, LDHA, TEKT3, HLA-DRA, EFHD1, EIF4E, COL6A1, REEP5,
RPL23, PKP1, ZNHIT6, SNF8, C6orf58, RDX, KRT19, FGFRL1, KRT72, ERP44, PRSS3, SOD2, SLC30A3, EXT2, CPNE1, RASSF9, TOR1A, RAB27A, CRYL1, LTA4H, N4BP2L2, MRGPRF, NAXE, DMXL2, OAF,
TRH, ABCB4, LAIR1, PLAUR, ANPEP, C8B, CLN3, ATP6V0D2, AK2, ITGB8, PSMA7, TUBA1A, CRISPLD2, GPR180, GGH, ABHD14B, CLN5, GPM6A, EFR3A, ORM1, CACTIN, PTPN23, USP8, ATP6V1H, SPP1,
CARMIL1, CNP, TRAPPC4, GP6, STAMBP, CFAP20, RBL2, SLC13A2, PA2G4, GOLM1, SLC2A5, PSMB1, PCYOX1, JADE2, SLC38A1, MREG, KRT74, LUZP1, RAB8B, BRCA2, STK31, BGN, PGK2, STX1A, EEF1G,
C1orf116, RPL7A, RAB20, APMAP, CD33, PSMD8, VPS29, FRK, RACGAP1, PCDH15, SLC12A1, CLTRN, NLGN3, CRISPLD1, PRKRIP1, ACTN1, CHD2, DENND1B, TLN1, ALDOC, DDX11, CCDC25, SPON2, TAB3, DBNL,
OMD, STEAP4, KRT33B, FLG, FAT1, PEBP4, PSMD7, CAPN5, CRYZ, KRT6B, KNL1, IL6ST, ACO1, TUBB1, IGFBP2, RAB33B, ITGB3, MLLT3, C1R, DES, NCKAP1L, PWWP3B, TUT4, VPS26A, KCNMA1,
UBE2NL, PHLDA3, ADGRG1, HBZ, ASH1L, SLC3A1, ACTN4, C3, DNAJB9, MAN1A2, AHCYL1, RAP1A, CXCL12, DNAJC5, AP4M1, CEACAM1, NAA16, BST2, COX5B, UPK2, SKIL, FBL, TMPRSS11D, LRRC57, GDI2,
STK25, CRP, ELANE, ADH5, SLC6A13, CANT1, STX17, ZP1, LGALS8, ABCA12, CD300A, ICAM3, UNC13D, MYH9, IGLL1, PPIC, KRT7, RARRES2, KL, PLVAP, NOTCH1, EDN1, C5AR1, GARS1, VTA1,
BRK1, MS4A1, PGLS, ABCA1, KCNG2, BMP7, ADAMTS3, ENTPD2, ERAP1, MMP14, FSCN1, TSPAN3, GYPA, ANP32E, PIN4, DNASE1, CORO1A, AZIN2, FAM20C, TF, RAB34, MNDA, RPS17, SERINC1, HIBCH,
PSMB7, SEMG2, UMOD, VEZT, LDHB, SULT2B1, EPS8L1, DERA, KRT36, SEC31A, ACTR3C, HNRNPD, CD74, ATP6V1G1, RABEP1, GGTLC2, TAC3, PHPT1, MAN2A1, PCDHGC3, UBL3, EXTL2, ARL15, LYNX1, GSTM2,
ANXA3, MINDY1, NLRP4, KRT1, SDC1, SCAMP2, HSPA9, AP1M1, CTH, REG1B, DYNLT4, COASY, STX2, HNRNPC, NEBL, TRHDE, RAP2C, ADD2, GBA1, BPNT1, RHEB, SMC2, PLPP3, NUBP1, FOLR1,
SYT4, RPS20, CCL2, MVB12A, DUOX2, LRBA, ATP5PD, KNG1, LTBP2, TALDO1, PFN1, APOE, EHD4, POLG2, GGACT, GNAI2, FGFR4, MEP1A, KRT37, PCBP3, ATP6V1E1, SH3BGRL2, MTCH2, DYNLRB2, EPHX2,
RAB32, RAB11B, YWHAZ, OGFOD3, GNAS, RABAC1, CD38, COCH, SLC7A5, HCK, STX7, PMVK, STK16, ASXL1, CDSN, ARL2, NFASC, PITPNA
